Organism: Homo sapiens
Source: Enrichr library Rummagene transcription factors
Set type: gene sets mined from supplementary tables of open-access papers
Resource: https://rummagene.com/

Genes (21):
- MYH11 (myosin heavy chain 11)
- ETV2 (ETS variant transcription factor 2)
- OLIG3 (oligodendrocyte transcription factor 3)
- ACTA2 (actin alpha 2, smooth muscle)
- ENG (endoglin)
- MESP1 (mesoderm posterior bHLH transcription factor 1)
- CDH5 (cadherin 5)
- TCF15 (transcription factor 15)
- TBX6 (T-box transcription factor 6)
- NKX2-5 (NK2 homeobox 5)
- GAPDH (glyceraldehyde-3-phosphate dehydrogenase)
- CALD1 (caldesmon 1)
- TUBB3 (tubulin beta 3 class III)
- MEOX1 (mesenchyme homeobox 1)
- CNN1 (calponin 1)
- ISL1 (ISL LIM homeobox 1)
- TAGLN (transgelin)
- VWF (von Willebrand factor)
- GBX2 (gastrulation brain homeobox 2)
- PROM1 (prominin 1)
- PAX1 (paired box 1)

Gene list: PMC3531579-NIHMS419138-supplement-1.pdf-2-FOXA1 FOXA1
Study: PMC3531579
